Organism: Homo sapiens
Source: singleCellBase
Tissue: Breast

Markers, PMID 32790115 (1):
PECAM1

Cell type: Endothelial cells, Breast
Papers: Stromal cell diversity associated with immune evasion in Human triple-negative breast cancer
